GO term: purine ribonucleotide metabolic process
Species: Arabidopsis thaliana
Database: Gene Ontology annotations
Description: The chemical reactions and pathways involving a purine ribonucleotide, a compound consisting of ribonucleoside (a purine base linked to a ribose sugar) esterified with a phosphate group at either the 3' or 5'-hydroxyl group of the sugar.
Identifier: GO:0009150
Synonyms: purine ribonucleotide metabolism
Parent terms: is a purine nucleotide metabolic process; is a ribonucleotide metabolic process
Child terms with annotated genes: purine ribonucleotide biosynthetic process (77); purine ribonucleotide catabolic process (59); guanosine tetraphosphate metabolic process (4); ADP metabolic process (58); AMP metabolic process (9); ATP metabolic process (97); GMP metabolic process (8); GTP metabolic process (8); IMP metabolic process (17); cAMP metabolic process (1); cGMP metabolic process (6); GDP metabolic process (3)
Aspect: biological process
Evidence codes: IBA biological aspect of ancestor; IDA direct assay

Genes annotated directly (4):
- APTX (APRATAXIN-like protein): acts upstream of or within, IDA PMID:19896942
- HINT3 (histidine triad nucleotide-binding 3): acts upstream of or within, IDA PMID:19896942 | involved in, IBA
- HINT4 (histidine triad nucleotide-binding 4): acts upstream of or within, IDA PMID:19896942
- HIT3 (HIS triad family protein 3): acts upstream of or within, IDA PMID:19896942 | involved in, IBA

Further genes annotated to more specific terms (145):
- ADK1
- ADK2 (adenosine kinase 2)
- ADSS (adenylosuccinate synthase)
- AGK2 (guanylate kinase)
- APT1 (adenine phosphoribosyl transferase 1)
- APT2 (adenine phosphoribosyl transferase 2)
- APT3 (adenine phosphoribosyl transferase 3)
- APT4 (adenine phosphoribosyl transferase 4)
- APT5 (adenine phosphoribosyltransferase 5)
- ASE1 (GLN phosphoribosyl pyrophosphate amidotransferase 1)
- ASE2 (GLN phosphoribosyl pyrophosphate amidotransferase 2)
- ASE3 (GLN phosphoribosyl pyrophosphate amidotransferase 3)
- AT1G12000 (Phosphofructokinase family protein)
- AT1G16350 (Aldolase-type TIM barrel family protein)
- AT1G17410 (Nucleoside diphosphate kinase family protein)
- AT1G20950 (Phosphofructokinase family protein)
- AT1G22170 (Phosphoglycerate mutase family protein)
- AT1G31220 (Formyl transferase)
- AT1G36280 (L-Aspartase-like family protein)
- AT1G47370 (Toll-Interleukin-Resistance (TIR) domain family protein)
- AT1G47845 (hexokinase)
- AT1G51650 (ATP synthase epsilon chain)
- AT1G56190 (Phosphoglycerate kinase family protein)
- AT1G63660 (GMP synthase (glutamine-hydrolyzing), putative / glutamine amidotransferase)
- AT1G70570 (anthranilate phosphoribosyltransferase)
- AT1G76550 (Phosphofructokinase family protein)
- AT1G79470 (Aldolase-type TIM barrel family protein)
- AT2G05140 (phosphoribosylaminoimidazole carboxylase family protein / AIR carboxylase family protein)
- AT2G07698 (ATPase, F1 complex, alpha subunit protein)
- AT2G07741 (ATPase, F0 complex, subunit A protein)
- AT2G19680 (Mitochondrial ATP synthase subunit G protein)
- AT2G36580 (Pyruvate kinase family protein)
- AT2G37690 (phosphoribosylaminoimidazole carboxylase, putative / AIR carboxylase)
- AT3G04050 (Pyruvate kinase family protein)
- AT3G06200 (P-loop containing nucleoside triphosphate hydrolases superfamily protein)
- AT3G25960 (Pyruvate kinase family protein)
- AT3G49160 (pyruvate kinase family protein)
- AT3G52990 (Pyruvate kinase family protein)
- AT3G55650 (Pyruvate kinase family protein)
- AT3G55810 (Pyruvate kinase family protein)
- AT4G00895 (ATPase, F1 complex, OSCP/delta subunit protein)
- AT4G17360 (Formyl transferase)
- AT4G18440 (L-Aspartase-like family protein)
- AT4G23895 (Pleckstrin homology (PH) domain-containing protein)
- AT4G23900 (Nucleoside diphosphate kinase family protein)
- AT4G26210 (Mitochondrial ATP synthase subunit G protein)
- AT4G26390 (Pyruvate kinase family protein)
- AT4G29480 (Mitochondrial ATP synthase subunit G protein)
- AT5G08570 (Pyruvate kinase family protein)
- AT5G08670 (ATP synthase alpha/beta family protein)
- AT5G08680 (ATP synthase alpha/beta family protein)
- AT5G08690 (ATP synthase alpha/beta family protein)
- AT5G42740 (Sugar isomerase (SIS) family protein)
- AT5G47030 (ATPase, F1 complex, delta/epsilon subunit)
- AT5G47435 (formyltetrahydrofolate deformylase)
- AT5G48960 (HAD-superfamily hydrolase, subfamily IG, 5'-nucleotidase)
- AT5G56350 (Pyruvate kinase family protein)
- AT5G63680 (Pyruvate kinase family protein)
- ATHXK4 (Hexokinase)
- AtMg00040
- atp1 (ATPase subunit 1)
- ATP3 (gamma subunit of Mt ATP synthase)
- ATP4
- ATP5 (delta subunit of Mt ATP synthase)
- ATP6-1
- atp6-2
- atp9 (ATPase subunit 9)
- atpA (ATP synthase CF1 alpha subunit)
- atpB (ATP synthase CF1 beta subunit)
- ATPC1 (ATPase, F1 complex, gamma subunit protein)
- ATPC2 (ATPase, F1 complex, gamma subunit protein)
- ATPD (F-type H+-transporting ATPase subunit delta)
- atpE (ATP synthase CF1 epsilon subunit)
- atpF (ATP synthase CF0 B subunit)
- atpH (ATP synthase CF0 C subunit)
- atpI (ATP synthase CF0 A subunit)
- ATPQ (ATP synthase D chain)
- CRSH (Ca2+-activated RelA/spot-like protein)
- ENO1 (enolase 1)
- ENOC (cytosolic enolase)
- FAC1 (AMP deaminase, putative / myoadenylate deaminase)
- FBA1 (fructose-bisphosphate aldolase 1)
- FBA2 (fructose-bisphosphate aldolase 2)
- FBA4 (Aldolase superfamily protein)
- FBA5 (Aldolase superfamily protein)
- FBA6 (Aldolase superfamily protein)
- FBA7 (Aldolase superfamily protein)
- FBA8 (Aldolase superfamily protein)
- GAPC1 (glyceraldehyde-3-phosphate dehydrogenase C subunit 1)
- GAPC2 (glyceraldehyde-3-phosphate dehydrogenase C2)
- GAPCP-1 (glyceraldehyde-3-phosphate dehydrogenase of plastid 1)
- GAPCP-2 (glyceraldehyde-3-phosphate dehydrogenase of plastid 2)
- GC1
- GK-1 (guanylate kinase 1)
- HGPT (Hypoxanthine-guanine phosphoribosyltransferase)
- HKL1 (hexokinase-like 1)
- HKL3 (hexokinase-like 3)
- HXK1 (hexokinase 1)
- HXK2 (hexokinase 2)
- HXK3 (hexokinase 3)
- iPGAM1 (Phosphoglycerate mutase, 2,3-bisphosphoglycerate-independent)
- iPGAM2 (Phosphoglycerate mutase, 2,3-bisphosphoglycerate-independent)
- LOS2 (Enolase)
- MEE51 (Phosphofructokinase family protein)
- NDPK1 (nucleoside diphosphate kinase)
- NDPK2 (nucleoside diphosphate kinase 2)
- NDPK3 (nucleoside diphosphate kinase 3)
- NOGC1 (flavin containing monooxygenase FMO GS-OX-like protein)
- PARG2 (poly(ADP-ribose) glycohydrolase 2)
- PDE334 (ATPase, F0 complex, subunit B/B', bacterial/chloroplast)
- PDE345 (Aldolase superfamily protein)
- PEPR1 (PEP1 receptor 1)
- PFK1 (phosphofructokinase 1)
- PFK2 (phosphofructokinase 2)
- PFK3 (phosphofructokinase 3)
- PFK4 (phosphofructokinase 4)
- PFK5 (phosphofructokinase 5)
- PFK6 (phosphofructokinase 6)
- PFK7 (phosphofructokinase 7)
- PGI1 (phosphoglucose isomerase 1)
- PGK (phosphoglycerate kinase)
- PGK1 (phosphoglycerate kinase 1)
- PGM
- PKP-ALPHA (Pyruvate kinase family protein)
- PKP-BETA1 (plastidic pyruvate kinase beta subunit 1)
- PKp3 (plastidial pyruvate kinase 3)
- PSKR1 (phytosulfokin receptor 1)
- PUR2 (Glycinamide ribonucleotide (GAR) synthetase)
- PUR4 (purine biosynthesis 4)
- PUR5 (phosphoribosylformylglycinamidine cyclo-ligase, chloroplast / phosphoribosyl-aminoimidazole synthetase / AIR synthase (PUR5))
- PUR7 (purin 7)
- RSH1 (RELA/SPOT homolog 1)
- RSH2
- RSH3
- TEJ (Poly (ADP-ribose) glycohydrolase (PARG))
- TIM (triosephosphate isomerase)
- TPI (triosephosphate isomerase)
- VAB1 (ATPase, V1 complex, subunit B protein)
- VAB2 (ATPase, V1 complex, subunit B protein)
- VAB3 (ATPase, V1 complex, subunit B protein)
- VHA-A (vacuolar ATP synthase subunit A)
- VHA-A2 (vacuolar proton ATPase A2)
- VHA-A3 (vacuolar proton ATPase A3)
- VMA10 (vacuolar membrane ATPase 10)
- WAKL10 (WALL ASSOCIATED KINASE (WAK)-LIKE 10)
